Organism: Homo sapiens
Source: MSigDB 2026.2.Hs, WikiPathways

Members (34):
MAPK9, TRAF5, RTN4, DTNA, SGCB, SACS, SSPN, MAG, C1QTNF9, MIPEP, SNTA1, TRAF3, SGCA, CDC42, FLNC, RAC1, LINGO1, LINC00327, DMD, TNFRSF19, SGCG, TRAF2, RHOA, SNTB1, MIR2276,
SGCD, ADIPOQ, MAPK8, TRAF1, ATXN1, DAG1, C1QTNF9B, SPATA13, RTN4R

Gene set: WP_13Q12_12_COPY_NUMBER_VARIATION
13q12 12 copy number variation
Exact source: WP5406
